Organism: Schizosaccharomyces pombe
Source: PomBase single-locus phenotype annotations

Genes whose perturbation gives this phenotype (1):
- gcn2 (eIF2 alpha kinase Gcn2): gcn2delta (deletion, Flow cytometry data) PMID:19033384

Phenotype: normal negative regulation of DNA replication during cellular response to hydrogen peroxide
A regulation phenotype in which regulation of DNA replication during the mitotic cell cycle is normal (i.e. indistinguishable from wild type) during a cellular response to hydrogen peroxide.
Identifier: FYPO:0002996
Synonyms: normal negative regulation of DNA replication during cellular response to H2O2; normal negative regulation of nuclear cell cycle DNA replication during cellular response to hydrogen peroxide
Parent terms: is a normal regulation of mitotic cell cycle
